BAK complex
Rattus norvegicus, Gene Ontology annotations

An oligomeric protein complex consisting of BAK, a member of the Bcl-2 family of anti- and proapoptotic regulators.

Identifier: GO:0097145
Parent terms: is a Bcl-2 family protein complex
Aspect: cellular component
Evidence codes: IEA electronic annotation; ISO sequence orthology

Genes annotated directly (2):
- Bak1 (BCL2-antagonist/killer 1): part of, IEA; ISO
- Bax (BCL2 associated X, apoptosis regulator): part of, ISO
